Organism: Homo sapiens
Source: Enrichr library GO Biological Process 2026
Set type: genes annotated to a Gene Ontology biological process
Resource: http://www.geneontology.org/

Genes (36):
ANKRD1, SFRP1, NR3C1, CRKL, SOX5, WNT7A, DLX1, SMAD3, ZFHX3, SOX9, SMAD4, MEF2C, ZFP36L2, ROCK2, WNT10A, ZFP36L1, WNT5A, TGFB1, CITED1, TGFBR1, WNT4, WWOX, MAPK7, LIMS1, PDE2A,
RUNX3, PDCD5, HYAL2, SOX6, ACVRL1, WNT2, PDE3A, MXRA5, XCL1, FNDC4, ROCK1

Gene set: Response to Transforming Growth Factor Beta (GO:0071559)
